GO term: collagen type II trimer
Species: Gallus gallus
Database: Gene Ontology annotations
Description: A collagen homotrimer of alpha1(II) chains; type II collagen triple helices associate to form fibrils.
Identifier: GO:0005585
Parent terms: is a fibrillar collagen trimer
Aspect: cellular component
Evidence codes: IPI physical interaction

Genes annotated directly (1):
- COL2A1 (collagen type II alpha 1 chain): part of, IPI PMID:26059120
